ZNF37A (zinc finger protein 37A)
Homo sapiens, ChEA3 tissue library, retina

Content: genes co-expressed with the factor in samples of this tissue

Co-expressed genes (300):
INTU ZNF471 FAM228B ODF2L ADAM32 ASB3 UNC80 CFAP69 VPS13B CYP3A5 RPS6KA5 WDPCP KIAA1328 B4GALNT2 KPNA5 RP11-10O17.1 LCLAT1 RPAP2 HLA-DQA1 AP4S1 REL ZC3H11D CYB5R4 ZNF445 FSIP2
ERVW-1 RP11-484L7.2 ZNF788P FRK CCDC90B RP11-536C10.3 SPATA6L HNRNPA1P54 CACNB4 MTRFR ORC4 DELEC1 CAPS2 CYP46A1 FAM241A ALG11 TEX9 CCDC144A XAF1 CEP43 KLRD1 SUCLG2P4 CFAP251 FBXO15 METTL6
CCDC30 SLC22A25 HELB MPV17L CCDC169 NXNL2 PGBD2 FGF13 CSMD1 CCDC122 SRD5A1 EFHC1 TTC34 MTO1 FCRL5 ANKRD36BP2 STK33 SZT2 LDHAL6CP RP11-504P24.3 PUS7L MYLK3 AP002962.1 NOPCHAP1 MYORG
RP11-551L14.4 NFX1 CCDC125 PGM5P2 MIPOL1 CLLU1 APOL4 CFAP54 TMEM212 TIGD1 SHISA9 SLC35E3 PCDHA4 NME7 F2RL3 HLA-L ZNF480 TBC1D32 KYNU TMC2 SULT1B1 CCDC144BP EFCAB3 ZSCAN30 RP11-111M22.2
NEDD4 ASTN2 SPP2 MORC4 CLN5 CPN2 KCNV1 GABPB2 CMSS1 TMEM182 ATP9B MYOM3 GOLGA2P11 C2orf81 LRTOMT CYSLTR1 WHAMMP3 LILRB4 TPH2 DYNAP C12orf76 ZNF519 ANKRD20A19P SFT2D2 IGFL2
RDH16 SPTLC3 ACSM2A ATP5F1AP10 EIF4E NPAP1 PARP15 FER AKR1B15 SIGLEC8 CLEC4E RASEF BLOC1S6 ZKSCAN3 ZNF562 WHAMMP2 SEC14L6 MTCYBP14 FIRRM IQCF3 CYB5R5 ZNF670-ZNF695 BEST3 ARHGAP15 GBP4
L2HGDH ZNF429 AL023806.1 INSL6 RP11-749H20.3 TCAF2 SHC4 EFCAB5 GRAMD4P3 LINC02898 HTN1 ZBTB8B FOXL2NB SAMD3 ACSM2B STK3 POU5F2 KLF8 TPTE2P2 FAM47E TMEM236 ASPA HYAL4 PATE4 TTC7B
HINFP XRCC2 SLC3A1 GYPA POTEC ZNF37BP THUMPD1 VNN3P TMEM45A RP11-307A17.2 TOGARAM2 POFUT3 SIDT1 ZNF26 ZNF506 PTPRC MCM9 LHFPL5 BP-21201H5.1 ERICH3 OLA1P3 SIGLEC10 EPPIN SLC2A5 RP11-124L9.2
CHST12 GLRA3 GAPT CORIN LINC00680 SLFN12L RP11-74M13.4 RP11-402K9.1 ANKLE1 TSEN2 RBM28 SLC35F4 ABO INO80C IGFL4 GSTO2 TPCN2 RP11-9J18.1 AC004980.9 RP5-1198O20.5 LRRC74B SCIMP SEPTIN7P2 ABCA9 OR7A5
ZDHHC15 OFCC1 ZNF571 CECR7 NAALADL2 ADH4 GRIN2B TNFRSF9 ABHD12B ZNF44 RP11-455G16.1 ABCC9 ACBD7 RP5-1063M23.3 RP11-226E21.4 GALR1 FTO RP11-153M7.3 ZNF383 DHRS2 FBXO24 IGSF6 FCAR INKA2 USP33
TEX35 TBC1D8B DGKB TMPRSS11B MX2 CTC-281F24.3 EPB41L4A HTR3B AMD1P4 TAMM41 KATNAL2 NBPF9 KCNMB1 AC007040.11 WTIP AC008072.1 TECRL ZNF493 DNAH12 GK5 C2orf92 MS4A2 PDCD6IPP2 MAB21L3 C4orf36
MYO1F CFLAR PDE11A LCN15 SFXN2 CACNA1A RGS13 TAC4 CIBAR2 OLR1 AC010980.2 PCBD2 RP11-568K15.1 MBD5 GADL1 LIN28A ADAMTS4 RP11-526A4.1 C4BPB ANKRD20A3P HNRNPA3P14 DNAH3 PACRGL SULT1C5P ANXA13
